Organism: Homo sapiens
Source: Harmonizome dataset DisGeNET Gene-Disease Associations
Set type: disease
Association: gene-disease associations curated from genetic association studies
Measurement: genetic association by data aggregation from genome-wide association and other genetic association studies

Genes (10):
- CDKN2A (cyclin dependent kinase inhibitor 2A)
- DNTT (DNA nucleotidylexotransferase)
- ESR1 (estrogen receptor 1)
- EYA1 (EYA transcriptional coactivator and phosphatase 1)
- MIB1 (MIB E3 ubiquitin protein ligase 1)
- NPC1 (NPC intracellular cholesterol transporter 1)
- PUF60 (poly(U) binding splicing factor 60)
- RPL10 (ribosomal protein L10)
- SIX1 (SIX homeobox 1)
- SIX5 (SIX homeobox 5)

Gene list: Branchioma
Link: https://www.disgenet.org/browser/0/1/0/C0006131
